Curated Gene Ontology annotations of one organism
Evidence codes: EXP inferred from experiment

4-hydroxyproline epimerase activity (molecular function, GO:0047580)
- Plim_2713 (4-hydroxyproline 2-epimerase): enables, EXP PMID:24980702

Organism: Planctopirus limnophila DSM 3776
